Organism: Rattus norvegicus
Source: Gene Ontology annotations
Aspect: biological process
Evidence codes: IBA biological aspect of ancestor; IDA direct assay; IEA electronic annotation; IMP mutant phenotype; ISO sequence orthology; ISS sequence or structural similarity

Genes annotated directly (19):
- Rfc2: involved in, IBA; IEA; ISO
- Rfc5: involved in, IBA; IEA; ISO
- Pold2 (DNA polymerase delta 2, accessory subunit): involved in, IMP PMID:7503737; ISO
- Polg2 (DNA polymerase gamma 2, accessory subunit): involved in, IEA; ISO
- Helb (DNA helicase B): acts upstream of or within, ISO | involved in, IEA
- Wrnip1 (WRN helicase interacting protein 1): involved in, IBA
- Pole4l1 (DNA polymerase epsilon 4, accessory subunit like 1): involved in, IBA
- Rfc4: involved in, IBA; IEA; ISO
- Pole (DNA polymerase epsilon, catalytic subunit): involved in, IEA; ISO
- Pold4 (DNA polymerase delta 4, accessory subunit): involved in, IMP PMID:7503737; IBA; IEA; ISO
- Rfc3: involved in, IBA; ISO
- Rfc1: involved in, IEA; ISO
- Wdhd1 (WD repeat and HMG-box DNA binding protein 1): involved in, IEA; IBA
- Pole2 (DNA polymerase epsilon 2, accessory subunit): involved in, IEA; IBA; ISO
- Mcmbp (minichromosome maintenance complex binding protein): involved in, ISS (happens during mitotic S phase); IBA; ISO
- Wdr18 (WD repeat domain 18): involved in, IBA
- Pold1 (DNA polymerase delta 1, catalytic subunit): involved in, IMP PMID:7503737; IDA PMID:9620226; IBA; IEA; 1 more
- Orc6 (origin recognition complex, subunit 6): acts upstream of or within, ISO | involved in, IEA
- Pold3 (DNA polymerase delta 3, accessory subunit): involved in, IMP PMID:7503737; ISO

Genes annotated directly: involved in, ISO (5):
- Baz1a (bromodomain adjacent to zinc finger domain, 1A)
- Pole4 (DNA polymerase epsilon 4, accessory subunit)
- Pole3 (DNA polymerase epsilon 3, accessory subunit)
- Twnk (twinkle mtDNA helicase)
- Polg (DNA polymerase gamma, catalytic subunit)

Genes annotated directly: involved in, IEA (6):
- Haus3 (HAUS augmin-like complex, subunit 3)
- Polq (DNA polymerase theta)
- Primpol (primase and DNA directed polymerase)
- Prim1 (DNA primase subunit 1)
- Poln (DNA polymerase nu)
- Gins4 (GINS complex subunit 4)

Further genes annotated to more specific terms (92):
Rbbp8 Cdk9 Nucks1 Fbh1 Tk1 Mcm9 Cdt1 Xrcc3 Mcm3 Setmar Mcm7 Zfp830 Rrm2b Atrx Traip Atad5 Rrm1 Hltf Tipinl1 Ddx11 Ooep Rnaseh2a Orc3 Dna2 Rad51
Mgme1 Tk2 Slc25a16 Orc1 LOC134486336 Upf1 Slfn9 Tonsl Asf1a Gins3 Fancm Dnaja3 Eme1 Cdk2 Exo1 Donson Cenpx Prim2 Tipin Ccne1 Recql5 Rfwd3 Ccne2 Rtel1 Eme2
Exd2 Cdc6 Zranb3 Smarcal1 Orc2 Mre11 Orc5 Recql Lig1 Gen1 Blm Khdc3 LOC134479640 Bod1l1 Orc4 Fam111al1 Wrn Samhd1 Rnaseh1 Pola1 Etaa1 Pcna Ssbp1 Mcm10 Timeless
Rad50 Mus81 Mcm4 Rad51c Fam111a Mcm2 LOC120094818 Mcm5 Brca2 Carm1 Cdc45 Zpr1 Atr Mms22l Parp1 Pola2 Nbn

GO term: DNA-templated DNA replication
A DNA replication process that uses parental DNA as a template for the DNA-dependent DNA polymerases that synthesize the new strands.
Identifier: GO:0006261
Synonyms: DNA-dependent DNA replication
Parent terms: is a DNA replication
Child terms with annotated genes: mitochondrial DNA replication (11); DNA replication, synthesis of primer (8); DNA replication initiation (24); DNA strand elongation involved in DNA replication (12); pre-replicative complex assembly (1); cell cycle DNA replication (20); DNA-templated DNA replication maintenance of fidelity (61)
